Dent disease
Homo sapiens, DISEASES (Jensen lab), knowledge channel; confidence from 1 to 5

A renal tubular transport disease that is characterized by tubular proteinuria, hypercalciuria, calcium nephrolithiasis, nephrocalcinosis and chronic kidney failure.

Identifier: DOID:0050699
Synonyms: Dent's disease; X-linked hypercalciuric nephrocalcinosis
Parent terms: is a X-linked recessive disease; is a renal tubular transport disease; is a nephrolithiasis

Genes annotated directly (2):
- CLCN5 (Cl-/H+ antiporter 5): confidence 5, MedlinePlus
- OCRL (OCRL inositol polyphosphate-5-phosphatase): confidence 5, MedlinePlus
